Zfp9
Mus musculus, miEAA, NPInter mature

microRNAs (10):
- mmu-miR-106a-5p
- mmu-miR-106b-3p
- mmu-miR-17-3p
- mmu-miR-20a-3p
- mmu-miR-20b-3p
- mmu-miR-346-5p
- mmu-miR-34c-3p
- mmu-miR-453
- mmu-miR-6383
- mmu-miR-93-3p
